Organism: Mus musculus
Source: TFLink, small- and large-scale evidence

Targets (2):
Hoxb1, Phox2b

Transcription factor: Hoxb2 (homeobox B2)
